ZC4H2 (Homo sapiens): relations recorded in MSigDB transcription factor motif sets

ZC4H2 has its expression controlled by LEF1; ONECUT1; RFX1; SOX5.